GO0050965 detection of temperature stimulus involved in sensory perception of pain
Homo sapiens, miEAA, miRWalk GO mature

microRNAs (7):
- hsa-miR-346
- hsa-miR-98-5p
- hsa-miR-196a-5p
- hsa-miR-92a-3p
- hsa-miR-335-5p
- hsa-miR-30d-5p
- hsa-miR-30a-5p
